Organism: Candida tropicalis MYA-3404
Source: Gene Ontology annotations
Aspect: molecular function
Evidence codes: IEA electronic annotation

Genes annotated directly (1):
- ZWF1: enables, IEA

GO term: glucose-6-phosphate dehydrogenase activity
Catalysis of the reaction: D-glucose 6-phosphate + NADP+ = D-glucono-1,5-lactone 6-phosphate + NADPH + H+.
Identifier: GO:0004345
Synonyms: 6-phosphoglucose dehydrogenase activity; D-glucose 6-phosphate dehydrogenase activity; G6PDH; glucose 6-phosphate dehydrogenase (NADP) activity; glucose-6-phosphate 1-dehydrogenase activity; NADP-dependent glucose 6-phosphate dehydrogenase activity
Parent terms: is a oxidoreductase activity, acting on the CH-OH group of donors, NAD or NADP as acceptor
